BL1041 (QKI)
Homo sapiens, Harmonizome dataset NURSA Protein Complexes

Set type: protein complex
Association: protein-protein complex associations by identification of protein in complex recovered using IP-MS
Measurement: protein complex by immuno-precipitation followed by mass spectrometry

Genes (100):
CHD4 MED27 PCBP2 EPRS1 SRSF3 HSPA8 TPR MED1 SMARCC2 RBMXL1 CCT8 UBA52 MED12 EP400 GAPDH MED17 FLYWCH2 EPB41L2 HSPA1L MED16 HSP90AB1 CEP170 HNRNPA1 POLR2A RPLP2
DDX5 MED13L SCAF4 CNOT12 SMC1A DCAF1 PCBP1 HNRNPL HNRNPD TUBB ZFP91 RIF1 LMNA MED26 SPTBN1 SFPQ AMOTL2 MED13 TUBB4B SEC16A ACTG1 DNAJA3 CKAP5 DYNC1H1 TRIM28
HNRNPR FLNA MATR3 MED29 ELAVL1 TARDBP FKBP15 PARP1 QKI PDS5A GCN1 HSPA5 MED25 MED10 HSPA1B HNRNPU MED4 MED24 HUWE1 CHD8 MTA2 HNRNPA3 HNRNPA2B1 HNRNPK NUP153
DDX3X EEF1A1 MED23 SLTM MAGED2 HNRNPM TOP2A MED31 SPTAN1 HSPA9 NUMA1 HNRNPAB RFX1 MED15 HCFC1 MED14 TUBA1C HNRNPC TMPO TUBB3 MARK2 DDX17 HSP90AA1 TP53BP1 NCOR1
